FAM89A (Homo sapiens): relations recorded in MSigDB transcription factor motif sets

FAM89A has its expression controlled by FOXF2; POU2F1; VSX1.